microRNA set: PKN3
Species: Homo sapiens
Database: miEAA, NPInter mature

microRNAs (3):
- hsa-miR-615-3p
- hsa-miR-1226-3p
- hsa-miR-324-3p
